Organism: Homo sapiens
Source: MSigDB 2026.2.Hs, Human Phenotype Ontology

Members (35):
KDM6B SYNGAP1 NOTCH3 SLC2A1 SLC6A1 BCKDK NPRL3 SCN1A AP2M1 WAC GATM SCN2A CPLX1 SEPSECS SCN3A CNKSR2 AASS PRRT2 NEXMIF PSMB9 TSEN2 SCN8A TSEN15 DYRK1A UNC13A
CHD2 TBC1D24 ZFHX3 NPRL2 KCNQ2 KCNQ3 TSEN54 DEPDC5 GTF3C3 TSEN34

Gene set: HP_SIMPLE_FEBRILE_SEIZURE
Simple febrile seizure. A short generalized seizure, of a duration of <15 min, not recurring within 24 h, occurring during a febrile episode not caused by an acute disease of the nervous system intracranial infection or severe metabolic disturbance. [HPO_CONTRIBUTOR:jalbers, PMID:19125841, PMID:6779259, PMID:972656]
Exact source: HP:0011171
